Compound: NORETHINDRONE
Species: Homo sapiens
Database: DGIdb

Targets (9):
- AR (androgen receptor): DTC
- CGB5 (chorionic gonadotropin subunit beta 5): NCI
- CYP2C19 (cytochrome P450 family 2 subfamily C member 19): PharmGKB
- NFE2L2 (NFE2 like bZIP transcription factor 2): DTC
- NTS (neurotensin): NCI
- PGR (progesterone receptor): agonist; ChEMBL, GuideToPharmacology, TEND, TTD, TdgClinicalTrial
- PLG (plasminogen): NCI
- PRL (prolactin): NCI
- PZP (PZP alpha-2-macroglobulin like): NCI
